histone H3K4 demethylase activity
Xenopus tropicalis, Gene Ontology annotations

Catalysis of the removal of a methyl group from a modified lysine residue at position 4 of the histone H3 protein.

Identifier: GO:0032453
Synonyms: histone demethylase activity (H3-K4 specific); histone demethylase activity (H3K4-specific); histone H3-K4 demethylase activity; histone H3-methyl-lysine-4 demethylase activity
Parent terms: is a histone H3 demethylase activity
Child terms with annotated genes: histone H3K4me/H3K4me2/H3K4me3 demethylase activity (9); FAD-dependent H3K4me/H3K4me3 demethylase activity (2)
Aspect: molecular function
Evidence codes: IBA biological aspect of ancestor; IEA electronic annotation

Genes annotated directly (5):
- kdm5a (lysine demethylase 5A): enables, IEA
- kdm5b (lysine demethylase 5B): enables, IEA
- kdm5c (lysine demethylase 5C): enables, IEA
- riox1 (ribosomal oxygenase 1): enables, IBA
- riox2 (ribosomal oxygenase 2): enables, IBA

Further genes annotated to more specific terms (8):
- kdm1a (lysine (K)-specific demethylase 1A)
- kdm1b (lysine (K)-specific demethylase 1B)
- kdma5l (lysine-specific demethylase 5A like)
- LOC101734838 (lysine-specific demethylase 5A)
- LOC116406476 (lysine-specific demethylase 5A-like)
- LOC116406495 (lysine-specific demethylase 5A-like)
- LOC116406978 (lysine-specific demethylase 5A-like)
- LOC116406982 (lysine-specific demethylase 5A-like)
